Organism: Mus musculus (genes given as human orthologs)
Source: Harmonizome dataset MPO Gene-Phenotype Associations
Set type: phenotype
Association: gene-phenotype associations from phenotyping studies of knockout mice
Measurement: association by various assays depending on phenotype

Genes (112):
ABCC4, ADAM17, AGR2, AHR, ANXA1, APOA4, AQP3, ATG16L1, B3GNT6, BTK, CCL13, CCL3L3, CCR1, CCR2, CCR5, CEBPE, CRLF2, CYLD, DMBT1, EBI3, EREG, ERN2, ESR2, F2R, FERMT1,
FFAR2, FOXP3, FPR2, GCNT3, GFUS, GIMAP1-GIMAP5, GNAI2, GPR15, ICAM1, IER3, IL10, IL10RA, IL10RB, IL17A, IL17F, IL17RE, IL18, IL2, IL22, IL22RA2, IL23A, IL2RA, IL2RG, IL33, IL6,
IL6ST, ITGB7, JAK3, LTB, LTBP4, MBTPS1, MEP1A, MMP7, MMP9, MST1, MUC2, MYD88, NFE2L2, NFIL3, NFKB1, NFKBID, NLRP12, NLRP3, NLRP6, NOD2, NOS2, NR5A2, PGLYRP1, PGLYRP2, PGLYRP3,
PGLYRP4, PIP, PLG, PRKDC, PTGS1, PTGS2, PYCARD, RAG1, RAG2, RASA1, RASGRP4, RC3H1, RETNLB, RIGI, RORC, RUNX3, SIGIRR, SIRT6, SMAD3, TBX21, TFF3, TGFB1, TICAM1, TIGAR, TKTL1,
TLR2, TLR5, TLR9, TNFAIP3, TNFRSF14, TP53INP1, TRPV5, TSLP, VDR, WAS, YIPF6, ZNF148

Gene set: large intestinal inflammation
local accumulation of fluid, plasma proteins, and leukocytes in the large intestine (Mammalian Phenotype Ontology, MP_0003304)
Link: http://www.informatics.jax.org/searches/Phat.cgi?id=MP:0003304
